Organism: Candida parapsilosis CDC317
Source: Gene Ontology annotations
Aspect: molecular function
Evidence codes: IEA electronic annotation

Genes annotated directly (1):
- TRM1 (tRNA (guanine26-N2)-dimethyltransferase): enables, IEA

GO term: tRNA (guanine(10)-N2)-methyltransferase activity
Catalysis of the reaction: guanosine(10) in tRNA + S-adenosyl-L-methionine = H+ + N(2)-methylguanosine(10) in tRNA + S-adenosyl-L-homocysteine.
Identifier: GO:0160102
Synonyms: tRNA (guanine(10)-N(2))-methyltransferase activity; tRNA (guanosine(10)-N(2))-methyltransferase activity
Parent terms: is a N-methyltransferase activity; is a tRNA (guanine) methyltransferase activity
